# K-777

Organism: Homo sapiens
Source: Probes & Drugs

Targets (6):
- CNR1 (cannabinoid receptor 1): inhibitor; covalent
- CTSB (cathepsin B): biochemical pActivity 6.41
- CTSL (cathepsin L): biochemical pActivity 8.59; cellular pActivity 9.7
- CTSS (cathepsin S): biochemical pActivity 8.56
- CTSV (cathepsin V): inhibitor; covalent
- RHODESAIN: inhibitor; covalent; biochemical pActivity 7.7
